# ZNF784 (zinc finger protein 784)

Organism: Homo sapiens
Source: ChIP-Atlas target genes
Method: ChIP-seq peaks within 1 kb of the transcription start site, averaged over public experiments; at most 1,000 genes are listed

Genes ranked by mean peak score (1000):
NPAS4, XKR7, IQSEC3, HTR5A, RAB37, GLRA1, MTRNR2L2, CELSR3, L1CAM, MTIF2, GUK1, INSM2, SCRT1, CPLX2, BARHL1, CHGB, EPHA10, MTRNR2L8, SNAP25, ZBTB43, ANAPC10, ABCE1, ZCRB1, PPHLN1, SCO1,
ADPRM, SRRM3, STX16, SCRT2, PERP, LHFPL5, HES3, HPCA, NTSR2, TRMT112, PRDX5, GTF3C3, SST, SETDB2, CAB39L, MED23, LRRC59, RABGGTA, KCNK12, CCDC92B, ATG7, CHRNB2, CEP68, DCP1A, H4C12,
MAPK8IP2, CCNL1, NEURL2, CTSA, VGF, GCFC2, PTPRS, MRPL44, PEX3, ADAT2, NSFL1C, TRIP4, ABCC6, UNC80, NDUFAF5, ESF1, PLEKHM3, MFF, GDAP1L1, H4C11, MTF2, CDIP1, FAN1, PMS2, AIMP2,
CCDC88A, COPS7B, NUF2, IPO4, NPPB, SLC39A3, DCXR, VWC2L, RANBP3, CDK5RAP1, TMEM242, TPM3, INTS12, GSTCD, HEATR5A, B3GAT3, CACYBP, SLC25A21, AARS2, EIF4A3, DUS1L, MMP24, KDM3A, DDX1, AAR2,
STX18, RBM28, HEMK2, SLC7A6OS, PRMT7, FOXJ3, PSMF1, GTF2H2C_2, GTF2H2C, PTPRN, ARHGEF12, RPS7, MRPL21, IGHMBP2, PET117, KAT14, TMUB2, OPA1, KIFC3, THOC3, SPRYD7, NME1-NME2, NME1, KANSL3, SLC44A1,
DTD2, TBC1D13, MOB4, UBE2Q1, TSSK6, NDUFA13, TEFM, ANK1, PRMT5, CTNNB1, SCFD1, LTV1, USPL1, NOC3L, HMGB1, WDR36, DPY19L4, FRA10AC1, CPPED1, MRPL58, PHF3, STMN3, DCAF10, CWC25, SNRPB2,
POLR2C, ZNF337, TMEM101, CIAO3, SNRPB, ENOSF1, SLC12A5, CYB5R4, VTA1, NMBR, LRRC37A3, RBM45, KDM3B, RFC1, USP14, IKZF3, DNAJC11, DHRS4L2, KANSL1, VRK2, MIPOL1, ARFGAP3, RAD54L2, NDUFAF1, NOL7,
CASC3, PSMD6, LAMP1, KATNA1, AGPS, METTL9, HDAC4, CSTF1, AURKA, HBQ1, WTAP, SOD2, ZNF341, ANKAR, DYNLT2, RNF130, ERMARD, TIGD1, EIF4E2, R3HCC1, EIF2D, SRP68, STAT3, TMEM106B, SMIM8,
SCGN, HMGA1, ODC1, OGDHL, GINS3, NRL, LEMD3, HECTD1, DCAF11, PPP1R3C, NUP54, MRPL39, MIA2, LDAH, ANAPC11, ALYREF, TBC1D19, FAM227B, DTWD1, SCAND1, NHLRC1, ACYP2, ZSCAN12, TSEN15, MARCHF4,
WDR11, HDAC2, SLC25A10, CALM1, NUS1, MRPL3, FUS, ATRN, GEMIN7, POLR3E, POLR2J3, CHRM4, RANBP2, EBAG9, SAR1B, CRB1, PMVK, SDHAF3, ABCA3, RPL5, DHDDS, RTF2, PARL, COMMD1, CCT4,
CPSF1, SYP, TATDN3, NSL1, ZNF23, ZNF770, RUVBL1, EEFSEC, CCDC86, SNX5, MGME1, FITM2, FANCL, TUBGCP3, NDUFA12, MANBAL, LUC7L, GSTA4, SGF29, EXOC2, TRAF6, RAG1, MAP1LC3B, FBXO31, TMEM41A,
PON3, GINS1, PSMD3, PCNA, MNAT1, LDHA, TOP3B, TMEM18, NDUFAB1, NCOA5, GORASP2, WASHC1, NDUFS7, MRPS18C, HELQ, CMTR2, ZFYVE27, TMX4, GRM1, SPOP, PTDSS1, MTERF3, LOC112694756, ANKRD36C, GTF3A,
CBLL1, VPS29, RAD9B, PXK, CCNC, USP4, DHRS4, COPS8, AGK, ERLIN1, PEX39, EXOSC6, DNAJC24, DCDC1, SAYSD1, LINC02210-CRHR1, PBLD, HSPE1-MOB4, HSPE1, HSPD1, HNRNPH3, FAM133B, ANKRD36, SUPT5H, IRF9,
RSPH3, ERCC6L2, EDC4, AP3S2, AIP, TSPAN10, NPLOC4, SACK1D, C17orf75, AATF, GPCPD1, ZNF843, ZC3H6, GARS1, MARCHF7, ALG1, GTF2H2, YJU2B, CCDC107, ATIC, CAB39, EAPP, ZSCAN30, ZNF391, RMND5A,
RBM18, MRRF, HAAO, TOX4, RAB2B, NDUFS3, KBTBD4, FANCD2, COPS7A, IFT38, HINT3, MRPL40, KLF11, ITPRID2, IDH3B, HIRA, DNAJC10, SLC35A3, MED4, ADPRS, SCNN1G, E2F6, ZGPAT, SNAP47, JMJD4,
COMMD2, ARFRP1, SF3B6, RPS15A, FAM228B, EVI5, UCHL5, RO60, PPIP5K2, GIN1, USP40, PCID2, ENO1, CUL4A, ARL6IP1, C14orf119, ACIN1, WASHC2C, TMEM248, USP15, SEZ6, HDDC2, ANGEL1, RIF1, PYURF,
PIGY, HERC3, RLF, TRIM44, TINF2, HEXD, ARL8B, TOMM5, TMA16, GOT2, RPL37, SMIM26, PGRMC2, GGACT, DDX46, ACSF3, TMEM186, PMM2, METTL5, USP31, PTCD1, CPSF4, SLC35F5, NDUFA10, NABP1,
LATS1, DHX40, ZFR, PTPN2, C19orf53, IFT56, FAM177A1, BCL7C, RMDN2, ROMO1, NFS1, HUS1, DMAP1, CDC16, WFDC3, TAF1C, ITFG2, DNTTIP1, ZCCHC4, TVP23B, MDC1, SRSF6, RBM12, POFUT1, PLAGL2,
CPNE1, PTPN4, CFAP20, SNF8, RHOT2, RAB5IF, MRPS35, FAAH, ALG10B, RRP1B, PMS1, ORMDL1, HSF2BP, HAPSTR1, ALKBH3, THUMPD2, TRIAP1, NOP9, DHRS1, VARS2, SLC25A36, CRH, SECISBP2L, PALB2, HM13,
DCTN5, UCKL1, STK25, NAA20, MARCHF8, EIF1, DHRS13, UQCC6, NUP133, RIOK1, NBPF1, LAMTOR5, CELF1, CAGE1, BUD13, VPS16, UBE2Z, THUMPD1, PCED1A, DNAH14, TSR3, SURF6, SMG1, RAD50, PIGF,
MDP1, GNPTG, CRIPT, WASHC2A, SECISBP2, RTTN, TMEM230, PNPT1, DENND4A, PKIG, MTX2, KNL1, EXD2, VPS9D1, TACO1, RGPD8, RGPD6, RGPD5, BRMS1L, ALKBH2, SVOP, RWDD1, RRP8, PROX1, ILK,
ZCCHC7, PDE4C, MKRN2, EIF2B3, ZKSCAN2, TRMT61B, PTP4A2, NAGK, CERS6, TTC4, MRPL38, GMCL1, TRPM7, THNSL1, STAT1, SGO2, PLAG1, NR1H3, DDX18, CHCHD7, ATR, ATP6V1B2, API5, ACTR5, ACP2,
LSM2, DUS2, DDX28, DDX19B, ATXN2L, ABCB6, ZNF165, STEAP1, TTC21B, NUBP1, DYNLRB2, TPRKB, TMX1, TCFL5, H4C15, H4C14, DRG2, POLR1B, PPM1G, CALM2, XKR9, RSAD1, LACTB2, C10orf88, TRDMT1,
OLA1, NXF1, NGDN, TARS3, PLD6, OSBPL8, TCF12, SNX17, MTMR2, GTF2IRD2B, EIF2B4, SEC14L1, RARS1, PKP4, CEP295, C18orf21, NPRL2, NOL11, KLHDC2, IST1, DRAP1, CYB561D2, C11orf68, AURKAIP1, WRNIP1,
VPS33A, VPS25, PSMD12, XRN1, UTP11, SF3A3, PRKRA, PJVK, LRP6, EFCAB13, DERL1, CRLS1, SLC33A1, SNRPD1, RPL10A, NDUFA6, MRPS34, EME2, ECHDC1, AHI1, TRIM59, TMEM181, TAMM41, NAT10, XTBD1,
AKAIN1, DPY30, WDR35, SRFBP1, MBIP, DIS3L2, BMS1, ADAM17, UBOX5, KAT5, FASTKD5, DNAJC6, CCZ1B, WDR45B, RUSF1, EIF1AD, CHCHD2, BANF1, ZSCAN25, H1-4, STK4, PPP1CB, BLOC1S6, ABCF1, TTPAL,
TOMM22, RPL36, PLEKHG4, GOPC, DPH7, DHX9, UGGT1, PNN, CCAR2, BNIP1, ATG16L1, UCHL3, NCOA3, NANP, INTS2, EIF2S2, COMMD6, TDP2, PPIL3, NIF3L1, ERN1, ARL2BP, ACOT13, ABT1, NOTCH2NLC,
BROX, AIDA, ZNFX1, WDFY1, TDRKH, PSMD14, PRKDC, POLE4, MCM4, GZF1, GAN, EIF3B, COG2, C1QBP, AP5S1, AGMAT, SPAG16, PYGB, PDE7A, PBK, MMAA, CDC27, TBC1D32, PYROXD1, KPNA5,
EIF3C, DENND6A, ANKRD46, MTHFD1L, SLX9, ESYT3, CZIB, CNTRL, C5, BCL7B, ATAD2B, SRSF2, SEC23A, MFSD11, G2E3, CLK3, RNASEH1, HBS1L, GPSM3, MRPS31, URGCP, UBE2D4, SNRNP35, RFC3, PIK3R3,
FGFBP3, SMARCD2, SCAMP5, MVD, DARS1, SCAND3, TSFM, TOB2, TM9SF1, ORC5, MRS2, MIEN1, C4B_2, C4B, C10orf95, ACBD6, PTPDC1, CYCS, RBM17, OSER1, GDI2, FERMT1, FAT4, CDC73, ZNF292,
RBL1, MRM3, GLOD4, CMTR1, ZNF891, ZNF10, SLC35H1, RRN3, MCAT, GPN1, EEA1, DTX2, DHRS4L1, CCDC121, SPNS1, RINT1, PPP4R3B, PGS1, KDM1A, FILIP1L, EPB41L4B, CFL2, CD2AP, AQR, TXNDC9,
TSG101, SRXN1, RNF149, PSMD7, PANK2, OBI1, MRTFB, LSM5, GNPDA2, EIF5B, ZSWIM7, ZFP1, TTC19, STX7, RABL2B, PTCD3, POLR1A, DPP8, C5orf24, BRIX1, ZNF451, TBC1D15, TAF8, OSTM1, KCTD5,
HEXA, DDX56, CPQ, SEC22B, PIGU, FBXW8, ATP5F1E, TRMT10C, PAFAH2, NLE1, JMJD1C, DBI, CIAO2B, CES2, ZNG1A, C2orf76, ARL14EP, AKR1A1, ABHD12, TAB1, RPL28, NUP153, COXFA4, MRPS23, LUC7L2,
XYLB, PUM2, POLDIP3, NET1, SEZ6L2, ERCC5, DCP1B, ATP7B, ASPHD1, ALG11, ADPGK, SEC24A, RFC4, RALGAPA1, NSA2, MCOLN1, LZTFL1, GFM2, GCLM, CLCN7, B4GALT7, ZNF473, VRK3, TAF5, MAD2L2,
KPNA2, IARS1, COX16, PFN4, NFE2L2, ZNF639, WASHC5, TFRC, SLC30A6, RPS3A, PDCD2, NSMCE2, NOC4L, NFKBIA, DDX51, BOD1L1, BAG2, ZNF248, ZKSCAN8, TAF1B, RPTOR, H4C3, DCPS, USP37, SMG8,
MRPL48, GEMIN2, CNOT9, CENPA, RPL31, PDHB, ORC4, NNT, MPHOSPH10, MCEE, MBD5, FAM3C, COG7, AFG3L2, WDR74, TSN, SPG11, MFAP3, HS1BP3, GTF2B, FAM114A2, EPS8, CRBN, CIMIP6, ZNF554,
XRN2, TBL3, TASP1, PPIL4, PLOD1, NAE1, FBXO42, ERLIN2, EFTUD2, CDK5RAP3, DNAAF19, AGGF1, ZNF322, TTI1, SNRNP70, SMAD5, RPRD1B, NFU1, NCOA7, MCUR1, KNOP1, BOLA3, ADGRG6, WDR70, TM9SF4,
SSBP1, PPID, ERCC4, COX7A2, BUB1B, TRIM37, SLC39A13, RNF14, PXT1, PHF20, MRPS17, MRPL16, LRRC58, KCTD20, ISOC1, GOSR1, FOXRED2, ZNF205, TTI2, SCAPER, MRPL4, HSPH1, CD302, C6orf89, AFF4,
ZBTB45, TEX14, SNRPE, RAD51C, MTERF1, KIF3B, GFOD2, FMNL3, DIMT1, CLK1, CDPF1, AKR1B1, UQCC1, TMEM14B, RBBP5, NOP58, GTPBP10, TCERG1, SETD6, NUDT4, EXD1, CHP1, C1orf53, TMEM169, PHOSPHO2,
PECR, EPM2A, CHGA, CFAP210, ZNF501, TMEM267, SF3B5, PRKCE, LEMD2, SANBR, H3-3B, GPR158, DDIT4, COCH, CCDC34, APOB, ANKHD1-EIF4EBP3, ANKHD1, RDH14, PAQR7, MITD1, JPT1, BIRC2, ALG10, ZMPSTE24
